# endocrine gland

Organism: Homo sapiens
Source: Harmonizome dataset TISSUES Curated Tissue Protein Expression Evidence Scores
Set type: tissue
Association: protein-tissue associations by integrating evidence from manual literature curation
Measurement: association by literature curation

Any of various glands producing hormonal secretions that pass directly into the bloodstream. The endocrine glands include the thyroid, parathyroids, anterior and posterior pituitary, pancreas, adrenals, pineal, and gonads. (BRENDA Tissue and Enzyme Source Ontology, BTO_0001488)

Genes (2167):
A1BG, A1CF, A2M, AAAS, AACS, AADAC, AAMDC, AAMP, AANAT, AARS1, AASDH, AASDHPPT, AASS, AATF, ABAT, ABCA1, ABCA10, ABCA12, ABCA13, ABCA3, ABCA5, ABCA6, ABCA7, ABCA8, ABCA9,
ABCB4, ABCB5, ABCB6, ABCC10, ABCC11, ABCC12, ABCC13, ABCC3, ABCC5, ABCC6, ABCC8, ABCD1, ABCD2, ABCD3, ABCF1, ABCG2, ABCG5, ABCG8, ABHD1, ABHD10, ABHD11, ABHD12, ABHD14A, ABHD14B, ABHD15,
ABHD16A, ABHD17A, ABHD17AP1, ABHD2, ABHD4, ABHD6, ABI1, ABI3BP, ABLIM3, ABT1, ACAA1, ACAA2, ACACA, ACACB, ACAD10, ACAD11, ACAD9, ACADM, ACADS, ACADSB, ACADVL, ACAP1, ACBD3, ACBD4, ACBD5,
ACE, ACE2, ACIN1, ACKR3, ACLY, ACOT1, ACOT11, ACOT12, ACOT13, ACOT9, ACOX1, ACOX2, ACOX3, ACP2, ACP3, ACP4, ACP6, ACR, ACRV1, ACSBG1, ACSBG2, ACSL1, ACSL3, ACSL4, ACSL5,
ACSL6, ACSM2B, ACSM3, ACSM6, ACSS1, ACSS3, ACT, ACTA1, ACTB, ACTBL2, ACTC1, ACTG1, ACTG2, ACTL6A, ACTL7A, ACTL7B, ACTL8, ACTL9, ACTN4, ACTR10, ACTR1A, ACTR1B, ACTR2, ACTR5, ACTR6,
ACTR8, ACTRT1, ACTRT2, ACVR1B, ACVR2A, ACYP1, ACYP2, ADA, ADA2, ADAD1, ADAD2, ADAM10, ADAM11, ADAM15, ADAM18, ADAM19, ADAM2, ADAM20, ADAM21, ADAM28, ADAM29, ADAM30, ADAM32, ADAM33, ADAM5,
ADAM7, ADAM8, ADAM9, ADAMTS13, ADAMTS17, ADAMTS20, ADAMTS5, ADAMTS7, ADAMTSL1, ADAMTSL5, ADARB1, ADAT1, ADAT2, ADCK5, ADCY10, ADCY5, ADCY6, ADCYAP1, ADCYAP1R1, ADD1, ADD3, ADGB, ADGRA2, ADGRA3, ADGRE1,
ADGRE5, ADGRF2P, ADGRF4, ADGRG1, ADGRG5, ADGRG6, ADGRL2, ADGRL4, ADH1A, ADH1B, ADH4, ADH5, ADH6, ADHFE1, ADI1, ADIRF, ADK, ADM, ADNP2, ADO, ADORA2A, ADORA3, ADPGK, ADPRH, ADPRHL1,
ADPRM, ADPRS, ADRA1A, ADRA1D, ADRA2A, ADRB2, ADRM1, ADSS1, ADSS2, AEBP1, AEBP2, AFAP1L2, AFF2, AFF3, AFM, AGA, AGAP1, AGAP2, AGBL1, AGBL2, AGBL3, AGBL5, AGFG1, AGK, AGL,
AGMAT, AGPAT3, AGPS, AGR2, AGRN, AGRP, AGT, AGTPBP1, AGTR1, AGTR2, AGTRAP, AGXT, AGXT2, AHCTF1, AHCY, AHCYL1, AHI1, AHNAK, AHNAK2, AHR, AHRR, AHSA1, AHSG, AIDA, AIF1,
AIF1L, AIFM3, AIG1, AIMP1, AIMP2, AIRE, AJUBA, AK2, AK3, AK5, AK6, AK7, AK8, AK9, AKAP1, AKAP12, AKAP13, AKAP14, AKAP3, AKAP4, AKAP5, AKAP7, AKAP8, AKIP1, AKIRIN1,
AKNAD1, AKR1A1, AKR1B10, AKR1B15, AKR1C1, AKR1C2, AKR1C3, AKR1C4, AKR1C8, AKR1D1, AKR1E2, AKR7A2, AKR7A3, AKT1, AKT1S1, AKT3, AKTIP, ALAD, ALAS1, ALAS2, ALB, ALCAM, ALDH1A1, ALDH1A2, ALDH1A3,
ALDH1B1, ALDH2, ALDH3A1, ALDH3A2, ALDH3B1, ALDH4A1, ALDH5A1, ALDH6A1, ALDH7A1, ALDH8A1, ALDH9A1, ALDOA, ALG1, ALG13, ALG14, ALG2, ALG5, ALKBH1, ALKBH2, ALKBH3, ALKBH5, ALKBH6, ALKBH7, ALMS1, ALPK2,
ALPL, ALS2CL, ALYREF, AMACR, AMBP, AMBRA1, AMDHD1, AMFR, AMHR2, AMOTL1, AMOTL2, AMPD2, AMPD3, AMPH, AMY1A, AMY1B, AMY1C, AMY2A, AMY2B, AMZ2, ANAPC1, ANAPC11, ANAPC2, ANAPC4, ANAPC5,
ANAPC7, ANG, ANGPT4, ANGPTL1, ANGPTL2, ANGPTL3, ANGPTL4, ANGPTL6, ANK3, ANKAR, ANKEF1, ANKFY1, ANKH, ANKIB1, ANKLE2, ANKMY1, ANKMY2, ANKRD11, ANKRD12, ANKRD13A, ANKRD13B, ANKRD13C, ANKRD17, ANKRD20A1, ANKRD20A3P,
ANKRD23, ANKRD26, ANKRD27, ANKRD28, ANKRD34A, ANKRD37, ANKRD46, ANKRD49, ANKRD6, ANKRD7, ANKS1B, ANKS4B, ANLN, ANO1, ANO10, ANO4, ANO6, ANO9, ANP32B, ANP32E, ANPEP, ANTXR1, ANTXR2, ANXA11, ANXA4,
ANXA5, ANXA6, ANXA7, ANXA8, ANXA8L1, ANXA9, AOAH, AOC3, AOPEP, AOX1, AP1AR, AP1G2, AP1M1, AP1M2, AP1S2, AP2A2, AP2B1, AP3B1, AP3D1, AP3M1, AP3M2, AP3S1, AP4E1, AP5M1, AP5S1,
APAF1, APBA2, APBB1IP, APCDD1, APCDD1L, APCS, APEH, APH1A, API5, APIP, APLF, APLN, APLP1, APLP2, APMAP, APOA1, APOA2, APOA5, APOB, APOBEC2, APOBEC3D, APOBEC3F, APOBEC3G, APOBEC4, APOC1,
APOC3, APOC4, APOD, APOF, APOH, APOL1, APOL2, APOL3, APOL4, APOL6, APOLD1, APOM, APP, APPBP2, APPL2, APRT, AQP11, AQP12A, AQP5, AQP8, AQP9, AQR, AR, ARAP1, AREL1,
ARF1, ARF5, ARF6, ARFGAP1, ARFGAP2, ARFGAP3, ARFGEF1, ARFIP1, ARFIP2, ARG1, ARG2, ARGLU1, ARHGAP1, ARHGAP11A, ARHGAP11B, ARHGAP12, ARHGAP17, ARHGAP19, ARHGAP20, ARHGAP22, ARHGAP26, ARHGAP27, ARHGAP30, ARHGAP33, ARHGAP35,
ARHGAP36, ARHGAP4, ARHGAP42, ARHGAP44, ARHGAP5, ARHGAP8, ARHGAP9, ARHGEF10, ARHGEF10L, ARHGEF12, ARHGEF19, ARHGEF26, ARHGEF28, ARHGEF3, ARHGEF39, ARHGEF40, ARHGEF6, ARHGEF7, ARID2, ARID3B, ARID4B, ARIH2, ARIH2OS, ARL1, ARL13A,
ARL14EP, ARL15, ARL17A, ARL17B, ARL2BP, ARL4A, ARL4C, ARL4D, ARL5A, ARL6, ARL6IP5, ARL8A, ARL8B, ARMC1, ARMC10, ARMC12, ARMC3, ARMC9, ARMCX1, ARMCX3, ARMCX4, ARMH4, ARNT, ARPC1A, ARPC2,
ARPC4, ARPP21, ARRB2, ARRDC4, ARSA, ARSB, ARSD, ARSK, ARSL, ART3, ART5, ARV1, AS3MT, ASAH1, ASAP3, ASB11, ASB14, ASB15, ASB17, ASB3, ASB4, ASB5, ASB7, ASB9, ASCC1,
ASCC2, ASCC3, ASCL1, ASF1B, ASGR1, ASGR2, ASIC1, ASIC3, ASIC4, ASL, ASMT, ASMTL, ASNS, ASNSD1, ASPG, ASPH, ASPHD1, ASPN, ASPSCR1, ASRGL1, ASTE1, ASXL1, ASXL2, ASXL3, ASZ1,
ATAD1, ATAD2, ATAD3A, ATAD3B, ATE1, ATF2, ATF5, ATF6, ATF7IP, ATF7IP2, ATG10, ATG12, ATG13, ATG16L1, ATG2A, ATG2B, ATG4A, ATG4B, ATG4C, ATG4D, ATG5, ATG7, ATG9A, ATG9B, ATIC,
ATL2, ATL3, ATMIN, ATOX1, ATP10A, ATP11B, ATP11C, ATP13A1, ATP1A2, ATP1A3, ATP1A4, ATP1B1, ATP1B2, ATP2A1, ATP2A3, ATP2C1, ATP2C2, ATP4B, ATP5F1A, ATP5F1C, ATP5F1D, ATP5F1E, ATP5IF1, ATP5MC1, ATP5MC2,
ATP5MC3, ATP5MF, ATP5MG, ATP5MJ, ATP5PD, ATP5PF, ATP5PO, ATP6AP1, ATP6AP2, ATP6V0A1, ATP6V1A, ATP6V1D, ATP6V1E2, ATP6V1H, ATP7B, ATP8A2, ATP8B1, ATP8B2, ATP8B3, ATP9A, ATP9B, ATPAF1, ATPAF2, ATRIP, ATRN,
ATXN10, ATXN2L, ATXN3, ATXN7, ATXN7L3, AUH, AUP1, AURKA, AURKAIP1, AURKB, AURKC, AVPI1, AVPR1A, AVPR1B, AVPR2, AZGP1, AZI2, AZU1, B2M, B3GALNT2, B3GAT3, B3GLCT, B3GNT1, B3GNT6, B3GNT7,
B4GALNT2, B4GALNT3, B4GALT1, B4GALT3, B4GALT5, B4GALT7, BAAT, BABAM1, BABAM2, BACC1, BACE1, BACE2, BAG1, BAG2, BAG3, BAG6, BAGE2, BAGE3, BAHCC1, BAHD1, BAIAP2L1, BANF2, BANK1, BAP1, BARD1,
BARHL1, BAX, BAZ1A, BAZ1B, BAZ2A, BAZ2B, BBC3, BBOF1, BBOX1, BBS4, BBS5, BBX, BCAP29, BCAP31, BCAR1, BCAR3, BCAS2, BCAS3, BCAS4, BCHE, BCKDHA, BCKDHB, BCL11B, BCL2, BCL2A1,
BCL2L10, BCL2L11, BCL2L13, BCL2L14, BCL6, BCL7A, BCL7B, BCL7C, BCL9L, BCLAF1, BCLAF3, BCO2, BCOR, BDH1, BDH2, BDP1, BEAN1, BECN1, BEX1, BEX2, BFAR, BFSP1, BGN, BHMT, BHMT2,
BICD2, BICDL1, BIN2, BIRC2, BIRC3, BIRC5, BIRC8, BKGD, BLID, BLOC1S2, BLOC1S3, BLOC1S6, BLVRA, BLVRB, BLZF1, BMI1, BMP1, BMP2K, BMP5, BMP8B, BMPR1A, BMPR1B, BMX, BNIP3L, BOD1,
BOD1L1, BOLA3, BOLL, BOP1, BPHL, BPIFA2, BPIFA3, BPIFB1, BPIFB2, BRAF, BRAP, BRAT1, BRCA1, BRCC3, BRD2, BRD4, BRD8, BRD9, BRDT, BRF1, BRF2, BRI3, BRME1, BRMS1, BRMS1L,
BRS3, BRSK1, BRWD1, BSG, BSPRY, BST1, BST2, BTAF1, BTBD1, BTBD2, BTBD6, BTBD7, BTBD9, BTC, BTD, BTG1, BTG2, BTG3, BTG4, BTN1A1, BTN3A2, BTN3A3, BTRC, BUB1, BUB3,
BUD31, BYSL, BZW1, C10orf90, C11orf52, C11orf68, C12orf57, C14orf93, C16orf46, C16orf78, C16orf89, C18orf32, C18orf54, C19orf12, C19orf18, C19orf33, C1GALT1C1, C1orf115, C1orf159, C1orf198, C1orf56, C1orf87, C1QA, C1QB, C1QBP,
C1QTNF6, C1QTNF7, C1QTNF9, C1QTNF9B, C1R, C1RL, C1S, C2, C20orf141, C2CD2, C2CD2L, C2CD3, C2orf66, C2orf69, C3, C3orf18, C3orf38, C3orf52, C3P1, C4A, C4B, C4BPA, C4BPB, C5orf15, C5orf46,
C6, C6orf120, C8A, C8B, C8G, C8orf44, C9, C9orf57, C9orf72, C9orf78, CA1, CA11, CA13, CA14, CA2, CA5A, CA5B, CAAP1, CAB39, CABIN1, CABLES1, CABS1, CABYR, CACFD1, CACHD1,
CACNA1D, CACNA1G, CACNA1H, CACNA2D1, CACNA2D2, CACUL1, CACYBP, CAD, CADM1, CADPS2, CALCA, CALCB, CALCOCO1, CALCOCO2, CALCR, CALD1, CALML4, CALML5, CALR, CALR3, CALU, CAMK1D, CAMK2B, CAMK2D, CAMK2N2,
CAMK4, CAMKV, CAMP, CAMSAP1, CAMSAP3, CAND1, CAND2, CANT1, CANX, CAP1, CAP2, CAPG, CAPN1, CAPN11, CAPN14, CAPN2, CAPN5, CAPNS1, CAPS, CAPS2, CAPSL, CAPZA2, CAPZA3, CAPZB, CARD10,
CARD17P, CARF, CARHSP1, CARS1, CARS2, CASC3, CASK, CASKIN2, CASP10, CASP4, CASP8, CASP8AP2, CASR, CAST, CASZ1, CAT, CATSPER1, CATSPER2, CATSPERD, CATSPERE, CATSPERG, CAV2, CBFA2T2, CBFA2T3, CBLB,
CBLC, CBLL1, CBR1, CBS, CBX1, CBX3, CC2D1A, CC2D1B, CC2D2A, CCAR1, CCAR2, CCDC107, CCDC110, CCDC126, CCDC134, CCDC136, CCDC14, CCDC167, CCDC180, CCDC181, CCDC25, CCDC39, CCDC40, CCDC47, CCDC51,
CCDC59, CCDC6, CCDC62, CCDC66, CCDC70, CCDC86, CCDC87, CCDC88A, CCDC90B, CCDC91, CCDC92, CCDC9B, CCIN, CCK, CCKBR, CCL14, CCL15, CCL16, CCL18, CCL19, CCL2, CCL20, CCL21, CCL22, CCL23,
CCL25, CCL27, CCL3L1, CCM2, CCN2, CCNA1, CCNB2, CCNB3, CCND3, CCNDBP1, CCNF, CCNG1, CCNH, CCNI, CCNI2, CCNL1, CCNL2, CCNO, CCNP, CCNT1, CCNY, CCNYL1, CCP110, CCPG1, CCR2,
CCR6, CCR8, CCRL2, CCSER2, CCT2, CCT3, CCT4, CCT5, CCT6B, CCT7, CCT8, CCZ1, CCZ1B, CD109, CD14, CD163, CD163L1, CD164, CD180, CD1A, CD1D, CD1E, CD2, CD24, CD247,
CD27, CD274, CD276, CD2BP2, CD300LG, CD302, CD320, CD36, CD38, CD3E, CD4, CD40, CD44, CD46, CD47, CD48, CD5, CD55, CD59, CD5L, CD63, CD68, CD69, CD7, CD72,
CD74, CD82, CD9, CD96, CD99L2, CDA, CDADC1, CDAN1, CDC14B, CDC14C, CDC20, CDC23, CDC25B, CDC25C, CDC42, CDC42BPA, CDC42EP1, CDC42EP2, CDC42EP3, CDC42EP4, CDC42EP5, CDC7, CDC73, CDCA2, CDCA3,
CDCA5, CDCA7, CDH1, CDH12, CDH13, CDH2, CDH24, CDH3, CDHR1, CDIP1, CDIPT, CDK1, CDK10, CDK11A, CDK12, CDK13, CDK14, CDK15, CDK16, CDK17, CDK19, CDK2AP1, CDK5, CDK5R1, CDK5RAP1,
CDK5RAP2, CDK7, CDK8, CDKAL1, CDKL3, CDKN2AIP, CDKN2C, CDKN2D, CDNF, CDO1, CDR2, CDS1, CDS2, CDY1, CDY1B, CDY2A, CDYL, CEACAM1, CEACAM19, CEACAM21, CEACAM5, CEACAM6, CEACAM7, CEBPZ, CECR2,
CEL, CELA2A, CELA3A, CELA3B, CELF1, CELF2-AS1, CEND1, CENPE, CENPF, CENPI, CENPP, CENPQ, CENPU, CEP104, CEP112, CEP120, CEP128, CEP135, CEP152, CEP162, CEP164, CEP170, CEP170B, CEP170P1, CEP19,
CEP192, CEP290, CEP41, CEP44, CEP57, CEP63, CEP70, CEP72, CEP76, CEP85, CEP85L, CEP95, CEP97, CEPT1, CERCAM, CERS1, CERS2, CERS3, CERS6, CES1, CES2, CES3, CETN1, CETN2, CETN3,
CETP, CFAP20, CFAP263, CFAP298, CFAP410, CFAP45, CFAP52, CFAP58, CFAP65, CFAP68, CFAP70, CFB, CFD, CFH, CFHR1, CFHR2, CFHR3, CFHR4, CFHR5, CFI, CFL1, CGA, CGGBP1, CGREF1, CH25H,
CHAC1, CHAD, CHAF1A, CHAMP1, CHCHD10, CHCHD2, CHCHD4, CHD1L, CHD3, CHD5, CHD7, CHD8, CHD9, CHDH, CHEK1, CHEK2, CHFR, CHGA, CHGB, CHIC1, CHID1, CHKA, CHMP4A, CHMP4B, CHMP7,
CHP2, CHPF, CHPT1, CHRDL2, CHRFAM7A, CHRM3, CHRNA1, CHRNA2, CHRNA3, CHRNA7, CHST14, CHST3, CHST4, CHST9, CHSY3, CHTF8, CHTOP, CHURC1, CIAPIN1, CIART, CIB1, CIB4, CIDEB, CILP, CINP,
CIPC, CIRSR, CITED2, CIZ1, CKAP2, CKAP2L, CKAP4, CKM, CKS1B, CLASP1, CLASP2, CLCN2, CLCN3, CLCN7, CLDN10, CLDN12, CLDN14, CLDN2, CLDN5, CLDN7, CLDN9, CLDND1, CLDND2, CLEC10A, CLEC12A,
CLEC1B, CLEC2D, CLEC3A, CLEC4G, CLEC4M, CLEC7A, CLGN, CLIC1, CLIC4, CLINT1, CLK2, CLMN, CLN6, CLNS1A, CLPB, CLPS, CLPTM1, CLPTM1L, CLPX, CLRN3, CLTC, CLTCL1, CLU, CLUH, CMA1,
CMAS, CMC1, CMC2, CMPK1, CMPK2, CMTM1, CMTM2, CMTM3, CMTM4, CMTM5, CMTM6, CMTR1, CMTR2, CMYA5, CNBP, CNDP2, CNEP1R1, CNIH1, CNIH2, CNKSR2, CNN1, CNNM1, CNNM2, CNNM3, CNNM4,
CNOT1, CNOT10, CNOT11, CNOT2, CNOT3, CNOT4, CNOT6L, CNOT7, CNOT8, CNPY3, CNST, CNTN3, CNTN4, CNTNAP3B, CNTROB, COA3, COA4, COA5, COA6, COA7, COA8, COASY, COBL, COBLL1, COG2,
COG4, COG5, COG7, COIL, COL12A1, COL13A1, COL14A1, COL17A1, COL23A1, COL3A1, COL4A2, COL4A3, COL5A3, COL6A1, COL6A2, COL6A3, COL6A5, COL6A6, COL9A1, COLEC11, COLGALT1, COLQ, COMMD1, COMMD4, COMMD5,
COMP, COPB1, COPB2, COPE, COPG1, COPRS, COPS2, COPS4, COPS5, COPS7A, COPS7B, COQ10A, COQ2, COQ6, COQ8A, COQ8B, COQ9, CORO1A, CORO7, COTL1, COX11, COX16, COX17, COX18, COX20,
COX4I1, COX5A, COX5B, COX6A1, COX6B2, COX7A2, COX7A2L, COX7B, COX7C, COX8A, COXFA4L3, CP, CPA1, CPA2, CPA4, CPA5, CPAP, CPB1, CPB2, CPD, CPE, CPEB1, CPEB3, CPLANE1, CPM,
CPN1, CPN2, CPNE2, CPNE4, CPO, CPQ, CPS1, CPSF1, CPSF2, CPSF3, CPSF7, CPT1A, CPT2, CPVL, CPXCR1, CPXM1, CPXM2, CPZ, CRACR2B, CRAMP1, CRB3, CRBN, CRCP, CREB1, CREB3,
CREBRF, CREG1, CRELD2, CREM, CRHBP, CRHR1, CRISP2, CRISPLD1, CRISPLD2, CRLF2, CRLF3, CRLS1, CRP, CRTC3, CRY1, CRY2, CRYBG1, CRYBG3, CRYGB, CRYGD, CRYGS, CRYL1, CRYZ, CRYZL1, CS,
CSAG2, CSAG3, CSDE1, CSE1L, CSF1, CSGALNACT2, CSMD2, CSMD3, CSN1S1, CSN2, CSN3, CSNK1A1L, CSNK1G2, CSNK1G3, CSNK2A2, CSNK2B, CSPP1, CSRNP3, CSRP3, CST2, CST4, CST6, CST8, CST9L, CSTA,
CSTF1, CSTF2, CSTF2T, CSTF3, CSTL1, CT83, CTAG2, CTAGE1, CTAGE4, CTAGE8, CTBP2, CTBS, CTCFL, CTDP1, CTDSP2, CTDSPL, CTDSPL2, CTH, CTLA4, CTNNA1, CTNNA2, CTNNA3, CTNNAL1, CTNNB1, CTNNBL1,
CTNND1, CTNS, CTPS1, CTPS2, CTRB1, CTRB2, CTRC, CTRL, CTSA, CTSB, CTSC, CTSD, CTSF, CTSH, CTSL, CTSO, CTSS, CTSV, CTSW, CTSZ, CTTN, CTTNBP2NL, CTU1, CUL1, CUL2,
CUL3, CUL4B, CUL5, CUL7, CUL9, CUX1, CWC15, CWC22, CWF19L2, CXADR, CXCL1, CXCL10, CXCL11, CXCL12, CXCL14, CXCL16, CXCL6, CXCR3, CXCR4, CXCR6, CXorf66, CXXC1, CXXC5, CYB561, CYB561A3,
CYB561D1, CYB561D2, CYB5A, CYB5B, CYB5R1, CYB5R2, CYB5R3, CYB5R4, CYBB, CYFIP1, CYLC1, CYLC2, CYP11A1, CYP11B2, CYP19A1, CYP1A2, CYP20A1, CYP21A2, CYP27A1, CYP27C1, CYP2A6, CYP2B6, CYP2C18, CYP2C19, CYP2C8,
CYP2C9, CYP2D6, CYP2E1, CYP2J2, CYP2R1, CYP2U1, CYP39A1, CYP3A4, CYP3A43, CYP3A5, CYP3A7, CYP4A11, CYP4A22, CYP4F11, CYP4F12, CYP4F2, CYP4F22, CYP4F3, CYP4X1, CYP4Z1, CYP51A1, CYP7A1, CYP7B1, CYP8B1, CYREN,
CYS1, CYSLTR1, CYSRT1, CYTH1, CYTH2, CYTH4, CYTIP, CYYR1, DAAM1, DAB2, DAD1, DAGLB, DALRD3, DAOA, DAP3, DAPP1, DARS2, DAW1, DAZ1, DAZ2, DAZ3, DAZ4, DAZAP1, DAZAP2, DAZL,
DBF4, DBN1, DBNDD2, DBNL, DBP, DCAF10, DCAF11, DCAF12, DCAF13, DCAF15, DCAF16, DCAF17, DCAF4, DCAF6, DCAF7, DCAKD, DCBLD2, DCDC1, DCLRE1B, DCN, DCP1A, DCP1B, DCPS, DCST1, DCST2,
DCT, DCTD, DCTN4, DCTN5, DCTPP1, DCUN1D3, DCXR, DDAH1, DDC, DDHD1, DDHD2, DDI1, DDI2, DDIAS, DDIT4L, DDR1, DDR2, DDT, DDTL, DDX1, DDX10, DDX11, DDX11L8, DDX19B, DDX20,
DDX24, DDX25, DDX27, DDX28, DDX31, DDX3X, DDX3Y, DDX4, DDX42, DDX43, DDX46, DDX47, DDX52, DDX53, DDX55, DDX60L, DEAF1, DECR1, DECR2, DEDD, DEDD2, DEF6, DEF8, DEFA1, DEFA1B,
DEFA3, DEFB106A, DEFB106B, DEFB107A, DEFB107B, DEFB108B, DEFB118, DEFB119, DEFB124, DEFB125, DEFB126, DEFB127, DEFB128, DEFB129, DEFB132, DEK, DENND1B, DENND1C, DENND2A, DENND2C, DENND4C, DENND5B, DENND6A, DENND6B, DEPDC1,
DEPDC1B, DEPDC5, DEPDC7, DEPTOR, DERL2, DERL3, DEUP1, DFFA, DFFB, DGAT2, DGCR6, DGCR8, DGKD, DGKE, DGKG, DGKH, DGLUCY, DHCR24, DHCR7, DHDDS, DHODH, DHRS1, DHRS2, DHRS4, DHRS9,
DHRSX, DHX15, DHX16, DHX29, DHX30, DHX32, DHX33, DHX35, DHX36, DHX38, DHX40, DHX57, DIAPH1, DIAPH3, DIDO1, DIO1, DIO2, DIP2A, DIPK2A, DIPK2B, DIRAS2, DIS3, DIS3L2, DISP1, DIXDC1,
DKC1, DKK2, DKKL1, DLAT, DLC1, DLD, DLEC1, DLG1, DLG3, DLG4, DLGAP1, DLGAP2, DLK1, DMAC2, DMC1, DMD, DMPK, DMRT1, DMRT2, DMRT3, DMRTA1, DMRTA2, DMRTB1, DMRTC1, DMRTC1B,
DMRTC2, DMTF1, DMTN, DNAAF1, DNAAF19, DNAAF3, DNAAF5, DNAH1, DNAH10, DNAH11, DNAH12, DNAH17, DNAH2, DNAH3, DNAH5, DNAH6, DNAH7, DNAH8, DNAI1, DNAI2, DNAJA1, DNAJA3, DNAJA4, DNAJB1, DNAJB11,
DNAJB12, DNAJB13, DNAJB14, DNAJB4, DNAJB6, DNAJB8, DNAJC1, DNAJC10, DNAJC11, DNAJC15, DNAJC16, DNAJC25, DNAJC25-GNG10, DNAJC27, DNAJC30, DNAJC5, DNAJC5B, DNAJC5G, DNAL4, DNALI1, DNASE1, DNASE1L2, DNASE1L3, DNASE2, DNHD1,
DNLZ, DNM1L, DNM2, DNMT1, DNMT3A, DNMT3B, DNPH1, DNTT, DNTTIP1, DNTTIP2, DOC2A, DOCK10, DOCK11, DOCK2, DOCK5, DOCK7, DOCK8, DOK4, DOK7, DOLK, DONSON, DPEP1, DPEP2, DPEP3, DPH2,
DPH3, DPH5, DPM2, DPP10, DPP4, DPP7, DPP8, DPP9, DPPA3, DPPA4, DPT, DPY19L1, DPY19L2, DPY19L2P2, DPY19L3, DPYD, DPYS, DPYSL2, DR1, DRAM1, DRAM2, DRC1, DRC7, DRC8, DRD5,
DRG1, DRG2, DSC1, DSE, DSEL, DSG1, DSG2, DSG4, DSN1, DST, DSTN, DSTYK, DTD1, DTL, DTNA, DTX2, DTX3, DUOX1, DUOX2, DUOXA1, DUOXA2, DUS1L, DUS3L, DUSP10, DUSP15,
DUSP19, DUSP21, DUSP22, DUSP28, DUSP4, DUSP5, DUSP6, DUSP7, DYM, DYNC1I2, DYNC1LI1, DYNC1LI2, DYNC2H1, DYNC2LI1, DYNLL1, DYNLRB1, DYNLRB2, DYNLT1, DYRK1B, DYRK3, DYRK4, DYSF, DZANK1, DZIP1, DZIP1L,
DZIP3, E2F1, E2F7, E2F8, EARS2, EBAG9, EBF1, EBI3, EBP, EBPL, ECD, ECE1, ECE2, ECH1, ECHDC1, ECHS1, ECI1, ECI2, ECM1, ECM2, ECSIT, ECT2, EDA, EDAR, EDARADD,
EDC4, EDEM1, EDEM2, EDEM3, EDF1, EDN1, EDNRA, EDNRB, EDRF1, EEF1A1, EEF1B2, EEF1D, EEF1E1, EEF1G, EEF2, EEPD1, EFCAB10, EFCAB12, EFCAB13, EFCAB3, EFCAB5, EFCAB6, EFCC1, EFHB, EMSY,
ERG28, FAAP20, FAM194C, FAM241B, FIMP1, FLACC1, FSAF1, GATD3, GCNA, GPAT3, GPAT4, GRK2, GSDME, HDHD5, HIKESHI, IFT38, INTS11, INTS13, JAML, JHY, KASH5, KNL1, LINC02903, LRMDA, MIA2,
MICOS13, MTNAP1, MTRFR, MUCL3, NAXD, NAXE, ODAD1, ODAD2, ODAPH, PCOTH, POLR1G, POPDC1, PRMT2IP, QTGAL, RIGI, RLIG1, RMP64, RTRAF, RUSF1, SGF29, SLF1, SOFU1, SPACA9, SPACDR, SPATA31H1,
SPEM2, SPMIP6, SPOUT1, TCIM, TEKTL1, TERB1, TLE5, TMEM266, TMEM268, VPS26C, VPS35L, VPS50, WASHC3, WHRN, ZNG1A, ZNG1C, ZNG1E
